Organism: Homo sapiens
Source: TransmiR v3, ChIP-seq

Level 2: binding at a promoter supported by high-throughput data (1):
hsa-mir-4485

Transcription factor: ZNF581 (zinc finger protein 581)
